Organism: Homo sapiens
Source: miEAA, GO Annotations indirect mature

microRNAs (40):
hsa-miR-4487, hsa-miR-4633-3p, hsa-miR-5011-5p, hsa-miR-6874-5p, hsa-miR-18a-5p, hsa-miR-5580-3p, hsa-miR-642a-3p, hsa-miR-26b-5p, hsa-miR-4789-3p, hsa-miR-4669, hsa-miR-144-3p, hsa-let-7c-5p, hsa-miR-885-5p, hsa-miR-190a-3p, hsa-miR-101-3p, hsa-miR-4433b-5p, hsa-miR-582-5p, hsa-miR-652-5p, hsa-miR-3927-5p, hsa-miR-511-3p, hsa-miR-6500-5p, hsa-miR-454-5p, hsa-let-7b-5p, hsa-miR-4802-5p, hsa-miR-188-3p,
hsa-miR-6512-5p, hsa-miR-8076, hsa-miR-2115-3p, hsa-miR-150-5p, hsa-miR-1324, hsa-miR-6514-5p, hsa-miR-181a-5p, hsa-miR-4433a-5p, hsa-miR-3657, hsa-miR-361-5p, hsa-miR-21-3p, hsa-miR-24-3p, hsa-miR-642b-3p, hsa-miR-6504-3p, hsa-let-7a-5p

microRNA set: RNA polymerase II intronic transcription regulatory region sequence-specific DNA binding (GO:0001162)
